Influenza A virus (A/Phila/1935(H1N1)): curated Gene Ontology annotations
Source: UniProt-GOA
Evidence codes: ISS sequence or structural similarity

symbiont-mediated suppression of host cytoplasmic pattern recognition receptor signaling pathway via inhibition of MAVS activity (biological process, GO:0039545)
- PB1 (Protein PB1-F2): involved in, ISS

host cell cytoplasm (cellular component, GO:0030430)
- PA (Protein PA-X): located in, ISS

host cell nucleus (cellular component, GO:0042025)
- PA: located in, ISS
